Organism: Homo sapiens
Source: DisGeNET, all sources
Class: Disease or Syndrome

Score 0.3 or more (2):
QDPR, PAH

Score below 0.1, mostly text-mined (7):
PTS, SPR, TH, DECR1, DHFR, EDN1, GCH1

Disease: Hyperphenylalaninemia, Non-Phenylketonuric
UMLS: C0751436
